# Copper

Organism: Homo sapiens
Source: Enrichr library PhenGenI Association 2021
Set type: genes mapped to variants associated with a trait
Resource: https://www.ncbi.nlm.nih.gov/gap/phegeni

Genes (10):
- SELENBP1 (selenium binding protein 1)
- NUFIP1P1 (NUFIP1 pseudogene 1)
- ANK2 (ankyrin 2)
- RNA5SP208 (RNA, 5S ribosomal pseudogene 208)
- SMIM1 (small integral membrane protein 1 (Vel blood group))
- RPL10P13 (ribosomal protein L10 pseudogene 13)
- EPHA6 (EPH receptor A6)
- RPL5P17 (ribosomal protein L5 pseudogene 17)
- RBBP4P6 (RBBP4 pseudogene 6)
- PGDP2 (phosphogluconate dehydrogenase pseudogene 2)
